# PMC3165779__F3

Organism: Homo sapiens
Source: Harmonizome dataset PFOCR Pathway Figure Associations 2023
Set type: pathway

Cellular PA-interaction networks (Pathway Figure Optical Character Recognition, )

Genes (49):
ACACA, AGK, AIMP2, CIAO1, COPA, COPB2, COPG2, CRYAB, CSE1L, CTNND1, DPM1, DYNC1H1, EEF1G, EGFR, EPRS1, FASN, GBF1, HNRNPM, HSD17B12, IPO11, IPO7, KARS1, KDELR1, KPNA2, MAP2K4,
MARS1, MMS19, MYO1C, NSF, NUP93, PRKDC, PRPF6, RAB1B, RAN, RARS1, SEPTIN9, SLC25A11, SLC2A1, SLIRP, STAT1, STOM, TELO2, TNFAIP2, TNPO1, TNPO3, TUBG2, XPO1, XPO7, XPOT

Study: PMC3165779
Link: https://pfocr.wikipathways.org/figures/PMC3165779__F3.html
